# hyperopia

Organism: Homo sapiens
Source: Alliance of Genome Resources disease annotations
Evidence codes: IAGP association of genotype and phenotype; IEA electronic annotation

A refractive error that is characterized by rays of light entering the eye parallel to the optic axis are brought to a focus behind the retina, as a result of the eyeball being too short from front to back.

Associated genes (3):
- NOG (noggin): implicated, IAGP PMID:16151340
- MYRF (myelin regulatory factor): implicated, IAGP PMID:36129575
- MFRP (membrane frizzled-related protein): implicated, IAGP PMID:26583794 | implicated via orthology, IEA based on mfrp (Dre)

Further genes annotated to more specific terms (6):
BMP4, CHN1, COLEC11, FOXL2, MAFB, SALL4

Identifier: DOID:9834
Synonyms: far-sightedness; farsightedness; hypermetropia
Parent terms: is a refractive error
Child terms with annotated genes: tarsal-carpal coalition syndrome (1); strabismus (6)
